Organism: Homo sapiens
Source: miEAA, miRWalk GO mature

microRNAs (4):
- hsa-let-7e-5p
- hsa-miR-1-3p
- hsa-miR-155-5p
- hsa-miR-335-5p

microRNA set: GO0019557 histidine catabolic process to glutamate and formate
